Phenotype: increased LTR-derived RNA level
Species: Schizosaccharomyces pombe
Database: PomBase single-locus phenotype annotations
Description: A cell phenotype observed in the vegetative growth phase of the life cycle in which the amount of any RNA transcribed from long terminal repeat elements (LTRs) measured in a cell is higher than normal.
Identifier: FYPO:0004342
Synonyms: increased long terminal repeat-derived RNA level; increased LTR-derived RNA level during vegetative growth; increased LTR-derived transcript level
Parent terms: is a increased repeat element RNA level

Genes whose perturbation gives this phenotype (12):
- abo1 (ATPase histone chaperone Abo1): abo1delta (deletion, transcript expression level) PMID:26582768
- cay1 (cactin): cay1delta (deletion, transcript expression level) PMID:25398909
- cbp1 (ARS-binding protein Cbp1): cbp1delta (deletion, reporter gene assay) PMID:27343236; cbp1delta (deletion, transcript expression level) PMID:27343236
- hip1 (histone chaperone Hip1): hip1delta (deletion, reporter gene assay) PMID:27343236; hip1delta (deletion, transcript expression level) PMID:27343236; hip1delta (deletion, transcript expression level) PMID:16428807; 1 more
- hip3 (histone chaperone Hip3): hip3delta (deletion, transcript expression level) PMID:16428807
- lem2 (LEM domain nuclear inner membrane protein Heh1/Lem2): lem2delta (deletion, transcript expression level) PMID:26744419
- pac1 (double-strand-specific ribonuclease Pac1): pac1-A342T (amino_acid_mutation, Not assayed or wild type, transcript expression level) PMID:42420319
- pht1 (histone H2A.Z-like protein Pht1): pht1delta (deletion, transcript expression level) PMID:24957674
- set1 (histone H3-K4 methyltransferase Set1): set1delta (deletion, reporter gene assay) PMID:27343236; set1delta (deletion, quantitative PCR) PMID:25356590; set1-RRM2delta (fusion_or_chimera, Knockdown, quantitative PCR) PMID:25356590; 1 more
- slm9 (histone H3.3-H4 chaperone, HIR complex WD repeat subunit Hip2): slm9delta (deletion, transcript expression level) PMID:16428807; slm9delta (deletion, transcript expression level) PMID:19620282
- sre1 (transcription factor Sre1): sre1-N (partial_amino_acid_deletion, Not assayed or wild type, reporter gene assay) PMID:27343236; sre1-N (partial_amino_acid_deletion, Not assayed or wild type, transcript expression level) PMID:27343236
- xap5 (splicing factor, xap-5-like protein): xap5delta (deletion, transcript expression level) PMID:24957674
